GO term: deadenylation-dependent decapping of nuclear-transcribed mRNA
Species: Bos taurus
Database: Gene Ontology annotations
Description: Cleavage of the 5'-cap of a nuclear mRNA triggered by shortening of the poly(A) tail to below a minimum functional length.
Identifier: GO:0000290
Synonyms: deadenylation-dependent decapping of nuclear mRNA; deadenylylation-dependent decapping
Parent terms: is a nuclear-transcribed mRNA catabolic process; is a mRNA methylguanosine-cap decapping; part of nuclear-transcribed mRNA catabolic process, deadenylation-dependent decay
Aspect: biological process
Evidence codes: IBA biological aspect of ancestor; IEA electronic annotation

Genes annotated directly (3):
- DCPS (decapping enzyme, scavenger): involved in, IEA; IBA
- LSM1 (LSM1 homolog, mRNA degradation associated): involved in, IBA
- PATL1 (PAT1 homolog 1, processing body mRNA decay factor): involved in, IEA; IBA

Genes annotated directly: involved in, IEA (5):
CNOT7 DCP1A DCP1B DCP2 PATL2
